# MTERF3 (mitochondrial transcription termination factor 3)

Organism: Homo sapiens
Source: ChEA3 tissue library, fibroblast
Content: genes co-expressed with the factor in samples of this tissue

Co-expressed genes (300):
GLRX3, SDHD, SRP9, PSMA3, CALM2, PSMD14, CNBP, HPF1, PSMA4, PUM3, PSMA1, GNG5, MRPS28, PYURF, ARPC5, NAE1, PPA1, MORF4L2, YWHAZ, TMEM126A, PSMB5, EEF1E1, AP3S1, RAB1A, SKP1,
SNRPE, SDHB, TMEM128, PSMD12, NDUFAB1, DPY30, GTF3C6, PRDX3, SNRPG, IFT25, CDC123, TIMM17A, DCUN1D5, PDCD5, SNRPD2, PCMT1, TIMM23, GLRX2, PSMB1, MRPL15, ATG3, YWHAQ, PSMD10, MTX2, SFT2D1,
NDUFS4, SMN2, PSMD6, PSMA6, TAF9, ZFAND6, TOMM5, GTF2A2, ARPC3, NAA20, TPRKB, CEP15, SDCBP, SF3B6, PARK7, BCAS2, CIBAR1, TMEM243, PSMC6, TXNL1, HSPE1, RAP1B, BZW1, SH3BGRL, DCTN6,
PSMA2, PTGES3, OSTC, HNRNPH1, METTL23, PFN2, SNRNP40, SUB1, DCAF13, METTL5, MRPL18, STRAP, FRG1, MRPS18C, NDUFV2, SPCS2, PPA2, ALG5, HAUS1, MRPL22, POGLUT1, UBLCP1, TMEM60, ATP5PB, PAIP1,
GMNN, CLDND1, LLNLR-285B5.1, TXNDC9, POLR2K, MMADHC, CTD-2021K4.1, H2AZ1, ARF4, SSBP1, CAPZA2, HMGB1, LSM5, NDUFAF4, TMEM230, VBP1, PSMB3, MRPL32, UTP18, SS18L2, BOLA3, C1orf56, GOLT1B, RPE, RP11-572P18.1,
JKAMP, NIFK, ATP5MK, AK6, GPN3, EMC4, CD164, UBE2D1, NDUFC1, CMC1, MRPL36, SSB, MAGOHB, RAB18, HIGD1A, VTA1, TSG101, NXT1, COPS5, PAK1IP1, UBE2D3, COMMD3, ACP1, MRPS35, SYPL1,
RAB2A, NOP16, PPP2R3C, SNX3, API5, CCT8, MRPL1, ORC3, MRPL27, NDUFB3, EIF3M, RCHY1, SMIM15, MRPL39, UBE2E3, RP3-461F17.3, UCHL5, TFG, NDUFV2P1, AASDHPPT, ZNF706, HSPE1-MOB4, ITGB1BP1, DCPH1, PSMC1P1,
VPS26A, RARS1, ALG8, SELENOF, PIGF, DPM1, KRT10, NEDD8, UBE2V2, PFDN1, VDAC3, VPS29, DAD1, NHP2, MYL12B, ANAPC13, TRIAP1, ARPC2, CYCS, PDCD10, BET1, TCEAL8, ETFRF1, RP1-253B10.1, DPAGT1,
SDAD1, DENR, CNN3, PLEKHF2, NDUFA12, SNRPC, ATP5MC1, NOP10, MAPK1IP1L, WTAP, MRPS10, SNRPA1, SBDS, SIVA1, CD59, MRPL9, MTCH2, MED21, RAP1GDS1, TMEM14C, RP11-622A1.1, LAMTOR5, ATP5PF, KDELR3, TMEM9B,
PSMG2, MAGOH, VRK2, PSMD13, TOMM6, CKS2, TIGAR, CACYBP, ACTL6A, YAE1, MTRES1, HSBP1, ECHDC1, FANCL, COPS8, LSM1, SUCLA2, HAT1, GHITM, GGCT, ANAPC10, TTC4, HNRNPH2, ZNG1B, RPF1,
C18orf32, TEX30, EIF1B, MRPL13, SSR1, MRPL55, ORMDL1, AP1S2, DUSP12, PAIP2, ORC5, GSTO1, DGUOK, RBIS, NSMCE4A, SEPTIN7, NDUFB9, DYNLL1, TMSB15B, UBL7, TMEM126B, PLGRKT, LYRM1, MGST1, SPCS1,
LRRC40, NUDCD1, PITPNB, SRP14, NME1, LSM10, NDUFA8, PRDX1, TXNDC17, PTS, UBA3, MED4, TTC9C, MCTS1, CIAO2A, BCCIP, GLO1, STMN1, EMC2, KIFBP, CCNE1, SUMO1, CNRIP1, ATP5PO, S100A10
